Organism: Rattus norvegicus
Source: Gene Ontology annotations
Aspect: molecular function
Evidence codes: IEA electronic annotation; ISO sequence orthology

Genes annotated directly (1):
- Ndor1 (NADPH dependent diflavin oxidoreductase 1): enables, IEA; ISO

GO term: NADPH-iron-sulfur [2Fe-2S] protein oxidoreductase activity
Catalysis of the reaction: 2 oxidized [2Fe-2S]-[protein] + NADPH = 2 reduced [2Fe-2S]-[protein] + NADP+ + H+.
Identifier: GO:0160246
Parent terms: is a oxidoreductase activity, acting on iron-sulfur proteins as donors, NAD or NADP as acceptor
